# DNA repair-dependent chromatin remodeling

Organism: Homo sapiens
Source: Gene Ontology annotations
Aspect: biological process
Evidence codes: IBA biological aspect of ancestor; IDA direct assay; IEA electronic annotation; IMP mutant phenotype; ISS sequence or structural similarity

A chromatin remodeling process that allows DNA repair enzyme to access genomic DNA and repair DNA lesions.

Genes annotated directly (27):
- CTPS1 (CTP synthase 1): involved in, IDA PMID:40240600
- RNF8 (ring finger protein 8): involved in, IDA PMID:18001824; IDA PMID:18001825; IDA PMID:22980979
- RNF168 (ring finger protein 168): involved in, IDA PMID:19203578; IDA PMID:19500350; IDA PMID:22980979; IMP PMID:23760478
- A8MVJ9: involved in, IBA
- TRIP12 (thyroid hormone receptor interactor 12): involved in, IMP PMID:22884692
- HDGFL2 (HDGF like 2): involved in, IMP PMID:26721387
- TRRAP (transformation/transcription domain associated protein): involved in, IBA
- PHF1 (PHD finger protein 1): involved in, IDA PMID:23142980
- SIRT6 (sirtuin 6): involved in, IEA
- HPF1 (histone PARylation factor 1): involved in, IDA PMID:32939087; IBA
- KDM1A (lysine demethylase 1A): acts upstream of or within, IDA PMID:24217620
- UIMC1 (ubiquitin interaction motif containing 1): involved in, IMP PMID:19202061; IBA
- PCNA (proliferating cell nuclear antigen): involved in, IMP PMID:24939902
- EP300 (EP300 lysine acetyltransferase): involved in, IDA PMID:40240600
- USP51 (ubiquitin specific peptidase 51): involved in, IMP PMID:27083998
- APLF (aprataxin and PNKP like factor): involved in, IDA PMID:21211722; IDA PMID:29905837
- ASF1A (anti-silencing function 1A histone chaperone): involved in, IDA (part of replication fork processing) PMID:29478807
- KAT5 (lysine acetyltransferase 5): involved in, IMP PMID:10966108; IDA PMID:25301942
- DTX3L (deltex E3 ubiquitin ligase 3L): involved in, IMP PMID:19818714
- USP3 (ubiquitin specific peptidase 3): involved in, IDA PMID:17980597
- UBR5 (ubiquitin protein ligase E3 component n-recognin 5): involved in, IMP PMID:22884692
- BABAM1 (BRISC and BRCA1 A complex member 1): involved in, IMP PMID:19261746
- BRCC3 (BRCA1/BRCA2-containing complex subunit 3): involved in, IMP PMID:19202061; IMP PMID:19261746
- HDAC3 (histone deacetylase 3): involved in, IDA PMID:25301942
- SIRT1 (sirtuin 1): involved in, IDA PMID:20100829
- SIRT7 (sirtuin 7): involved in, IDA PMID:27436229; ISS; IBA; IEA
- PARP2 (poly(ADP-ribose) polymerase 2): involved in, IDA PMID:32939087

Identifier: GO:0140861
Synonyms: DNA damage-dependent chromatin remodelling
Parent terms: is a chromatin remodeling; part of DNA damage response
